Disease: encephalopathy, progressive, with amyotrophy and optic atrophy
Species: Homo sapiens
Database: GenCC gene-disease validity submissions
Identifier: MONDO:0014968

Genes (1):
- TBCE (tubulin folding cofactor E): limited (autosomal recessive, Ambry Genetics); moderate (autosomal recessive, ClinGen) PMID:12446740 PMID:27666369; strong (autosomal recessive, PanelApp Australia) PMID:27666369; strong (autosomal recessive, G2P) PMID:27666369
